sphingolipid C4-monooxygenase activity
Mus musculus, Gene Ontology annotations

Catalysis of the reaction: a dihydroceramide + 2 Fe(II)-[cytochrome b5] + 2 H+ + O2 = a phytoceramide + 2 Fe(III)-[cytochrome b5] + H2O.

Identifier: GO:0102772
Parent terms: is a oxidoreductase activity, acting on paired donors, with incorporation or reduction of molecular oxygen, another compound as one donor, and incorporation of one atom of oxygen
Aspect: molecular function
Evidence codes: EXP inferred from experiment; IDA direct assay; IEA electronic annotation; ISO sequence orthology

Genes annotated directly (1):
- Degs2 (delta 4-desaturase, sphingolipid 2): enables, EXP PMID:14731113; EXP PMID:16571104; IDA PMID:15474011; IDA PMID:16571104; 2 more
